Organism: Homo sapiens
Source: Harmonizome dataset HPO Gene-Disease Associations
Set type: phenotype
Association: gene-phenotype associations by mapping disease genes to disease phenotypes
Measurement: association by data aggregation

Genes (3):
GCSH AMT GLDC

Gene list: recurrent singultus
A contraction of the diaphragm that repeats several times per minute. In humans, the abrupt rush of air into the lungs causes the epiglottis to close, creating a hic sound. Also known as synchronous diaphragmatic flutter (SDF), or singultus, from the Latin singult, the act of catching one's breath while sobbing. The hiccup is an involuntary action involving a reflex arc. (Human Phenotype Ontology, HP_0100247)
Link: http://compbio.charite.de/hpoweb/showterm?id=HP:0100247
